# PREB

Organism: Homo sapiens
Source: miEAA, miRTarBase mature

microRNAs (4):
- hsa-miR-15a-5p
- hsa-let-7a-5p
- hsa-miR-183-5p
- hsa-miR-124-3p
